Organism: Bos taurus
Source: Gene Ontology annotations
Aspect: biological process
Evidence codes: IEA electronic annotation; ISS sequence or structural similarity

Genes annotated directly (3):
- METTL1: involved in, IEA
- RNH1 (ribonuclease/angiogenin inhibitor 1): involved in, IEA
- TRDMT1: involved in, ISS

GO term: tRNA stabilization
Prevention of degradation of tRNA molecules.
Identifier: GO:0036416
Parent terms: is a regulation of tRNA stability; is a RNA stabilization; is a negative regulation of tRNA catabolic process
